Organism: Gallus gallus
Source: Gene Ontology annotations
Aspect: molecular function
Evidence codes: IBA biological aspect of ancestor; IEA electronic annotation

Genes annotated directly (1):
- GRIA4: enables, IBA; IEA

Genes annotated directly: enables, IBA (4):
GRIA1, GRIA2, GRID2, KBP

GO term: AMPA glutamate receptor activity
An ionotropic glutamate receptor activity that exhibits fast gating by glutamate and acts by opening a cation channel permeable to sodium, potassium, and, in the absence of a GluR2 subunit, calcium.
Identifier: GO:0004971
Synonyms: alpha-amino-3-hydroxy-5-methyl-4-isoxazole propionate selective glutamate receptor activity; AMPA receptor activity
Parent terms: is a glutamate-gated receptor activity
